Transcription factor: ZNF286B (zinc finger protein 286B (pseudogene))
Species: Homo sapiens
Database: ChEA3 tissue library, breast
Content: genes co-expressed with the factor in samples of this tissue

Co-expressed genes (300):
PGBD4, PPIL6, ZNF268, CACNA1A, ALG14, PCDHB1, TRIM72, ZNF546, ZNF66, CELF5, MIR9-1HG, SRGAP2B, SLC3A1, HINFP, ZNF333, GPLD1, ABC7-42418200C9.1, SUZ12P1, GCM1, ZNF70, FAM76A, GPALPP1, EMX2, MS4A10, HMGN1P14,
NANOG, SYCP3, PCNX2, CD3G, SERAC1, NIFKP4, CNR2, FOXP2, TFAP4, AC008686.1, DCLRE1C, ZNF100, MYO3B, ERCC4, CDKL1, ZNF850, ZNF578, LLNLF-187D8.1, GPR35, MEIOC, GBP1P1, RPS3AP46, FBXO48, CYSLTR1, ABHD1,
MORN3, OPA3, SCLY, MTO1, CSF2RA, CLNK, LRRC37A, KLLN, TMEM192, SCUBE1, OLA1P2, LMO3, SLC25A48, EFR3B, RPS2P45, CA5A, RAB2B, MTHFD2P1, RP11-583F2.1, ZNF506, ZSWIM1, TOGARAM2, SLC16A10, EXOSC6, CFAP54,
PTGIR, RP11-1016B18.1, SLC26A4, C2orf81, DAW1, KIAA1210, ZNF891, ABRAXAS1, LRRC36, SAG, PCBD2, SLC35E3, HELB, H2BC26, PPM1N, SYT14, ZNF665, INTS6, FKBP9P1, TVP23C, PIAS2, ATP6V0A2, TIMM50, YIPF4, TRIM41,
CELF4, ZNF383, ZNF549, CTD-2369P2.10, PPIAL4G, RSRC1, IL5RA, SULT1A1, MRO, RAD51D, PDP2, ELAVL3, CRPPA, RHD, B3GALT1, LINC02210, ZNF483, ZNF99, CFAP69, RP11-473P24.2, CHST12, TBR1, IDO2, GSG1, ZBTB25,
C4orf36, RIPPLY3, SLC26A8, MOGAT3, MAS1, TMEM182, DDX25, FBXW10, KCTD19, ST8SIA1, KHDC1, NKAP, ZNF430, SLC7A14, RPS6KA5, TMEM212, CCDC30, ZNF519, CEBPZOS, RNASEH2B, RP11-74M13.4, RP11-111M22.2, TCF23, SHISA9, NIM1K,
TTC39C, ZNF765, ATXN3, ZNF766, HTN1, ZNF284, ATP10B, KIR3DX1, HIF3A, KLHL33, RP11-113I24.1, POU5F2, SCO1, ZC2HC1C, CCDC27, CCR4, DNAL1, EFCAB11, SCN3B, RP11-617J18.1, EYS, MPLKIP, CNKSR3, RP11-153M7.3, CTD-2311M21.2,
BCDIN3D, MAP3K15, KCNV1, SAR1B, ASB3, ZNF688, NPFFR1, LRRC2, SLC4A5, TSLIG1, OPRK1, MMS22L, HNRNPA1P54, KPNA5, ACVR2B, ATP6AP1L, GRIA4, TRIM59, ALG11, PIGP, GSTO2, SLFN12L, ZNF154, WDPCP, MCF2L2,
GABBR2, CLN5, DRC8, LCTL, IBA57, CRYBB2P1, GALR1, CNKSR2, GVQW1, GEMIN6, LCLAT1, INO80C, UQCRHL, KLRD1, KCNMB1, ZNF20, KCNJ14, ODF2L, HYKK, DZANK1, AC010287.1, PPP5D1P, XKR9, OLA1P3, TRMT9B,
ACOT11, CDKL5, ZNF527, GPR85, UNC13C, XRCC2, ARL10, CSPG4P12, GPATCH2, IQCF3, FEM1A, SULT1B1, ZNF396, AP4S1, ZNF283, ZNF674, PRKN, RP11-307A17.2, RP5-994D16.11, ACSL6, ABHD18, RP11-44F14.1, GYG2P1, ACBD7, RPLP0P2,
AL023806.1, ZNF200, ZNF124, VPS53, GABPB2, AC091493.1, PAK3, ZKSCAN3, C2orf92, DAPK2, SENP2, ARHGAP22, PCDHA4, FRK, RNF125, CYP3A5, SLC38A6, UTS2B, THAP6, ORC4, XPNPEP3, RNFT2, ZSCAN30, TMC2, CTCFL,
PSPN, GOLGA6L22, RP5-1000K24.2, BROX, SFI1, RP11-455G16.1, ZNF844, DNTTIP2, TM2D3, CHST6, HERC2P8, FSIP2, CEP152, TMEM236, ADAM3A, RP11-586D19.1, ZNF793, METTL2B, OTOA, DCUN1D3, CHAF1B, WHAMM, RP11-507M3.1, MRPL42, SLC30A4
